mmu-miR-1941-3p
Mus musculus, Enrichr library TargetScan microRNA 2017

Set type: predicted targets of a microRNA
Resource: http://www.targetscan.org/

Genes (1737):
Gulp1, Zbtb34, Ndp, Hnrnpll, Washc4, Glcci1, Efnb3, Akain1, Erbb4, Dip2b, Agrn, Kitl, Slc30a7, Pld1, Onecut2, Syn2, Sh2d4a, Cadps2, Pde4a, Slc6a17, Riiad1, Spdef, Ttc32, Trps1, Cdkl3,
Ube2g2, Ubash3b, Rbm24, Tmem41b, Psmd2, Zxdb, Gng12, Paqr8, Fmr1, Pgap6, Mtus1, Csgalnact1, Fzd3, Ube2a, Chm, Grip2, Fhod3, Ndnf, Gpcpd1, Zik1, Tars3, Ppp2r5c, Arhgap24, Sgpl1, Sox7,
Necab1, Abhd4, Picalm, Tex12, Vldlr, Mcts1, Gpd2, Hpse2, C16ORF52, Rhoa, Arhgap42, Bcl11b, Hnrnph3, Bltp3b, Krtap10-10, Mfap3l, Cdh1, Sclt1, Hrh4, Atp2a2, Vta1, Dzip3, Sncaip, Espnl, Prlr,
Sntb1, Ctsk, Slc43a1, Ermp1, Kras, Tmem237, Fnip1, Septin8, Klf12, Dlx1, Matn3, Kcnj13, Socs6, Rasl10b, Aff4, Zranb2, Cbr4, Zfp445, Rapgef4, Ero1b, Ppp1r1b, Deup1, Slc7a11, Pikfyve, Shisal1,
Ehhadh, Tcf4, Scoc, Crb2, Polr1f, Aldh3b1, Gtf3c3, Cyp4x1, Bicd2, Atp1a2, Brd4, Snx10, Rbms3, Ankrd44, Tia1, H2bc21, Hint3, Lypla1, Acss2, Havcr2, Gpc6, Sirt1, Slc22a3, Sh3bgrl, Bloc1s4,
Strn3, Tmem165, Zbtb38, ZNF780B, Slc44a5, Rhob, Ccdc117, Vhl, Cobll1, Vcpip1, Ints2, Ankrd34c, Ola1, Zfp407, Hycc2, Mbnl3, Nanos1, Trim23, Pcdhb16, ZNF420, Luc7l, ZNF395, Bcr, Trim5, Them6,
Eif4e, FAM133A, Ino80d, Prepl, Mme, Actr1b, Kmt2e, Meox1, Rsu1, Tasp1, Nt5e, Pigh, Rybp, Lsm6, Uprt, Zfp654, Arl8a, Tmem132b, C5ORF51, Ppp4r3b, Minar1, Pdgfra, Fbxo32, Fermt2, CCDC169-SOHLH2,
Bahcc1, Col15a1, C1ORF94, Bckdhb, Pmch, Rad51d, Rbm22, Ttc9, Pop1, Tmed5, Cstf2t, CEMP1, Rnf180, Zbtb44, Rora, Cdc50a, Ptbp2, Cd59a, Vps37a, Hddc3, Sap30l, B4galt4, Chd7, Fgg, Nampt,
Nhs, Cacul1, Neil3, Arfip1, Rufy2, Kbtbd8, Mmrn1, Maoa, Kremen1, Thsd7a, Zxda, Ptchd1, C20ORF173, Cdh2, Ptpdc1, Ccnd2, Armc10, Mecp2, Lrrtm3, Zfp365, Khdrbs2, Kcnn3, Crebrf, Snx21, Fzd2,
Nlrc3, Bcat1, Gpat3, Nfkbia, Isx, Clstn1, Sorbs1, Taok1, Acer3, Erlin1, Npnt, Tulp4, Limd1, Orc4, Insr, B3galt1, Mtch1, Ncoa3, Cdc45, Galnt12, Taf11, Ntrk2, Slc7a6, Hnrnpdl, Specc1l,
ZNF567, Pip4p2, Neto2, Lpgat1, Spire1, Cacna1d, Amot, Mageb18, Timcc, Mdc1, Mib1, Tgm2, Sp7, Helz, Cdc50b, Gan, Idh3b, Cd36, Glo1, Cln8, Gprin3, Usp54, C8ORF58, Tmprss11b, Tmprss11e,
Slc5a3, Rcor1, Ncam1, Cul3, Aco2, Sv2b, Relch, Naa30, Dido1, Trarg1, Tlr7, Rimklb, Tmod1, Bace1, Dgke, Rnase4, Nelfa, Tmcc2, Pcgf5, Ralgapb, Izumo4, Ice2, Gnaz, Afg2a, Pdcd2,
Ttc23l, Vps36, Micu3, Stim2, Slc2a12, Mmd2, Camk2d, Sulf1, Ifne, Plekhh2, 4833439L19Rik, Sc5d, Acly, Hirip3, Med31, KIAA1324L, Kcnmb2, Miga1, Slc9a9, Nup98, Ccdc89, Lratd2, Vsig1, Fxn, Macc1,
Cebpa, Snap91, Ndel1, Osbpl6, Nat8l, Mbd1, Cdk14, Epdr1, Zxdc, Brinp1, Hmgcs1, Yipf4, Gcc1, Rag1, Myt1, Syncrip, Atg9a, Ppm1b, Slc2a10, Spint3, Scai, Pcdh18, Peli2, Enah, Rimkla,
Rbm41, Rab39b, Hnrnpa3, Slk, Rffl, Cyyr1, Slc17a9, Grhl1, Nfia, Slc7a1, Slc7a2, Utp3, Cast, Casp14, Cxcl14, Mettl21c, Dthd1, Ptprt, Plekhh1, Pkp2, Sgk3, Hook3, Git2, Arsi, Cpne3, Fyb1,
Fgf4, Hif3a, Zzef1, Aste1, Ikzf2, Pax6, Nrk, Sh3rf1, Castor2, Ppt1, Ipmk, Pappa, Mycl, Hmcn1, C15ORF52, Krtap11-1, Ccdc88a, Arid1b, Tmem43, Lmod2, Oca2, Slc26a7, Itpk1, Hapln1, Brwd3,
Ccdc68, Cit, Pcdhb9, Dnaja4, Zfp36, Asb11, Cdk19, Anapc7, ZNF483, Cnksr2, Zfp326, Eya4, Cd80, Ep300, Eif3j1, Crim1, Strn, Hs6st3, C1d, Sub1, Rbm12, Slc30a5, Calml4, Myoz2, Il2ra,
Tent5c, Tspan2, Usp9x, Mfhas1, Ssc5d, Zbtb1, Il1r1, Plcl1, Hdac9, Glp1r, Papolb, Gpr158, Pgr, B3galt2, Popdc1, Lmnb1, Arhgef26, Kdsr, Ric3, Ide, Cdca4, Map4k5, Kctd16, Capza2, Guf1,
Klk9, Slitrk4, SERF1A, Lonrf2, ZNF292, Gria4, Unc80, Mthfr, ZNF264, Jade1, Lemd3, Ppm1e, C19ORF48, Habp2, Zranb1, Arrb1, C1ORF159, Sema6a, Txlng, Zbtb18, Syt10, Cdon, Fhip2a, Nsd2, Met,
Lcor, Haus6, Bpnt2, Btbd3, Mmp13, Brip1, Arl5b, Mis18a, Atp6v0a2, Tek, Armc1, C11ORF87, Pxylp1, Fmn1, Dlk2, Fibin, Qrsl1, Cep85, Map9, Pofut4, Tnfaip1, Tob1, Reg4, Prr9, Rnf4,
Gpd1l, Gmip, Yy2, Sgcd, Kcnq4, Pde1b, Nlgn1, Fat2, Slc5a12, Vwa5a, B3gnt9, Rbm14, Mgp, Rgs13, C11ORF95, Kcnk1, Pde6a, Cyth3, U2surp, C8ORF44-SGK3, Ypel5, Cd9, Cdc42se2, Epha4, Synpo,
Pla2g7, Spry3, Olr1, Ro60, Chga, Ptgs2, Ap4e1, Camsap1, Serinc1, Sp3, Gata2, Kcna1, Scml2, Uggt1, Myrip, Slc24a2, Dennd1b, Reep5, Tex36, Dtx3, Ldah, Pkd2, Npy1r, Flt4, Hint1,
Psmf1, Runx1t1, Pank1, Id4, Nicn1, Cggbp1, Nf2, Syt4, Cycs, Dlgap2, Ing3, Irak2, Lck, C14ORF39, Cpeb2, Qki, Calcr, Strip2, Prdm12, Fam8a1, Slc17a8, Cacnb4, Pth2r, Neurod1, Cers3,
Zfp641, Adam12, Kcnc1, Cdkl2, Sohlh2, Tfdp2, Arhgap6, Gskip, Esf1, Eloa, Tmem106b, Grsf1, Cd96, Ednra, Sel1l, Tmem11, Gja1, Foxo1, Entpd7, Dusp21, Il16, Dnajc6, Upk1b, Vgll3, Trpc5,
Ppp2r3a, Dock8, Thrb, Apaf1, Prkaa2, Pbk, Ldaf1, Tent5d, Tmem179, Myo1e, Dhx8, Spred1, Itpr2, Dlst, S100a9, Lig4, Lrp8, GABPAP, Ric8b, Dcun1d4, Phactr2, ZNF648, Vps33b, Galp, Stxbp1,
Gca, Ippk, Adarb1, Tmem220, Htr2c, Gxylt1, Stpg2, Hspa12a, Gcfc2, Rnf111, Zc3h14, Usp44, Mpped2, Slc1a2, Prickle2, Snx19, Actbl2, Ptar1, Tex15, Trim27, Csrnp3, Mbp, Etnk1, Ado, Usp45,
Rc3h1, Tslp, Otud4, Cenpe, Cldn22, Pde3a, Iffo2, Sptbn1, Ccdc50, Pcdh11x, Bclaf3, Mtmr10, Atrx, Fam216b, Ranbp2, Pdf, Sh2d1a, Plrg1, Map4k3, Asb15, Lpp, Alcam, Lats1, Kif1b, Tlx2,
Fndc4, Sntb2, Kdm5a, Dpy19l3, Gpld1, Calcrl, Fbxl18, Slc4a7, Sh3d19, Vps13c, Lin28b, Slc22a23, Ghitm, Aadacl3, Galk2, Pcmtd1, Ocln, Sys1, Mkln1, Tab3, Vat1l, Cadps, Pabir1, Krr1, Fam81a,
Fstl4, Pkhd1, Mbtps2, Cops2, C3ORF18, Dcun1d2, Mindy2, Zc3hc1, Lcorl, Ankrd33b, Trip11, Tmem245, Vangl2, USP6, Sh2b3, Yipf5, Grm1, Snx18, Slc6a6, Fgf13, Akap12, Zfp451, Srsf10, Arhgap31, C11ORF45,
Ncoa7, ATP11AUN, Rabgef1, Ripply1, Sftpb, Mllt6, Prdm10, Acap2, Zfp704, Afap1l1, Gng2, Vapa, Cep170, Sestd1, Lrrtm2, Ubxn2b, ZNF606, Zbtb11, Cachd1, Iqsec1, Foxa1, Itga6, Ppp2r2a, Crls1, Apbb2,
Zfpl1, Cd2ap, Pnma3, Mtdh, Tbx18, Pola1, Ccdc97, Aqp3, Zfp354c, Or4c12, Angpt1, Pigr, Crppa, Clec4d, Tle3, Dbr1, Adnp, Poc1a, Emb, Hipk2, Fzd6, Csmd1, Mllt10, Chmp2b, Mrpl17,
Lamc2, Dmd, Tecpr2, Bnip3l, Nusap1, Clmn, Sgk1, Cpm, Ap3m2, Sytl5, Parva, Ccna2, Tmem64, Masp1, Taf7, Kbtbd3, Elf1, Zscan2, Pmepa1, Senp6, St8sia1, Pitpna, Peg3, Ctnnal1, Btg2,
Dnajb14, Dnhd1, Smad5, Zeb1, Wasf3, Nxf1, Cdk12, Cdc42se1, Impa1, Chst12, Smc1a, Cys1, Lacc1, Sorl1, Clec7a, Irf6, Ptprc, Pdxk, Sf3b3, Zfp770, Slc2a13, Rflnb, Clpx, Slc9a2, Dnai3,
Fstl5, Zdhhc3, Pgbd5, C9, Htt, Pax2, Larp1b, Dsg1a, Ago4, Hpcal4, Kbtbd6, Ahr, Marchf5, Hoxa4, Tmtc1, Hnmt, Zfp148, Klf9, Kansl3, Cbfb, Aebp2, Slc20a2, Dcaf7, Bcl2l11, Scube2,
Insl6, Mucl3, Chrna4, Eml4, Bdp1, Stk38l, Esco2, Ttc8, Luzp1, Zfp322a, Phf8, Slc5a7, Ctns, Spats2l, Stx11, Srgap1, Tmem184a, Cfap44, Adgra3, Nebl, Col5a2, Ptgdr, Lypd6, Kcnj3, Neurod6,
Tsc1, Gigyf2, Golgb1, Abcb9, Maf, Btbd7, Gpr26, Plpp3, Cpsf6, Rasgrp1, Nfyc, Cep70, Fabp7, Epyc, Clrn3, Snrnp48, Arhgef9, Zbtb41, Nr2c2, Adarb2, Cnot6, Tln2, Scaf4, Wwox, Txndc15,
Mtf2, Gabrb3, Vnn1, Naaladl2, Chmp5, Tbc1d13, Snca, Mmp16, Mettl16, Ebf1, Jakmip3, Chst9, Ulk1, Plekhg1, Grhl2, Aqp7, Cttn, Ust, Bet1l, Larp4b, Napg, Gjb2, Srp14, Nwd2, Rab11fip2,
Marchf1, Tmbim6, Rlim, Pdk3, Ptpn14, Rasa3, Ppp1cb, Rnf103, Otor, Bbc3, Atp1b4, Hoxb3, Med14, Arhgap20, Prkcq, Sema3d, Exd2, F5, Wwtr1, Abhd17b, Cenpp, Pcdh7, Syt6, Ppp1r2, Arhgap19,
Smchd1, Lgi2, Barx2, Gfpt1, Cnpy1, Usf1, Pakap, Pip4k2b, Chmp1b, Trappc13, Bsn, Rspo3, Tmem123, Col9a1, Bdnf, Fubp1, Nrp1, Kansl1l, Snrpe, Ifi44l, Cep63, Septin3, Tmem263, Rell1, Tmem182,
Ptn, Pard3, Plcb3, Cep85l, Atp2c2, Fut9, Pmp22, Ppargc1a, Zfp750, Ppp6r3, Trmt9b, C19ORF66, Stk26, Lin7c, Srsf6, Itgb3, Neurod4, Nsf, Wsb1, Samd12, Tnrc6c, Gabrb2, Cdnf, Sp6, Jmy,
Osgin2, Dlc1, Zfhx3, Ppp2r2c, Smcr8, Btn1a1, Zbtb14, Wdr77, Hsd17b12, Cldn12, Cideb, Efhc1, Fmnl3, Slc41a1, Pcdh10, Dnal1, Dock4, Zeb2, Atpaf1, Chordc1, Pla2g15, Tnrc6a, Nkiras1, Nfat5, Cdx2,
Casp9, Srgap3, Zfp185, Gpr137c, Pkp1, Atp13a3, Xiap, Eps8, Mta2, Kcna6, Rab8a, Cog8, Sfmbt2, Msr1, Ppp1r17, Psmd12, Capn5, Abcb8, Tll1, Clic5, Yes1, Pard3b, Dnmt3b, Megf10, Tmed10,
Oprm1, B3gnt7, Glra3, Lgr4, Mbtd1, Magel2, Tns3, Lgi3, Cx3cr1, Tet2, Parm1, Apool, Pklr, Dip2a, Tgfb2, Hipk1, Actc1, Hacd4, G2e3, Serp1, Fbxw2, Mnt, Grip1, Prkag1, Pex13,
Kdm7a, Arx, Klhdc1, Slc71a2, St3gal6, Grik3, Unc5c, Foxc1, Zic5, Fcgr2b, Ttc23, Pogk, Ipo9, Faxc, Psen1, Gpr6, Dmtn, Snx30, Tmem9b, Limch1, Rap1a, C18ORF54, St8sia2, Cdc14b, Ikzf1,
Tgfb1i1, Shprh, Dctn5, Npas3, Creb3l2, Fmo2, Ddx3y, Trmt10b, Stag2, Tnfsf15, ZNF275, SERF1B, Cmtm4, Gbp3, Ahcyl1, Tmem154, Dnajc12, KIAA1147, Eri1, Tacr1, Vps39, Ccn3, Zfp24, Tifa, Arhgap23,
Cftr, Zfp629, Ppp1r9a, Gypa, Ptpn20, Klf5, Tom1l1, Stxbp5l, Mtrf1, Yap1, Hdac1, Notch1, B4galt6, Npy2r, Naip1, Adamts9, Serac1, Birc6, Psd3, Dhx38, Cyria, Rap2b, Eea1, Bnc2, Sdr16c5,
Cd99l2, Kcnq3, Ndfip2, Ppfia4, Klf11, Atxn7, Pde4d, Suv39h2, Kdm2a, Pgap1, Slc17a2, Mvb12b, Sptlc2, Il24, Hdx, Bmpr1a, Ubr5, Ahctf1, Lamc1, Gpm6a, Rasa1, Plch2, Mad2l1, Cnot6l, Apobec4,
Dmxl1, Mief1, Creb3l1, Mobp, Rad54b, Dennd5b, Pof1b, Rexo4, Akap5, Ptger3, Ppp6c, Fam199x, Zfyve16, Ca8, Arl6ip5, Sptlc3, Caap1, Antxr2, Krt12, Zswim7, Ccdc186, Zmym2, Slc7a14, Slc27a4, Aox1,
Prtg, Actr6, Trappc10, Mapt, Tmtc3, Mcur1, Mpp7, Hecw1, Eif2s1, Gjb6, Ube2l3, Mysm1, Ddias, Actn2, Itpkb, St8sia3, Cert1, Tm6sf1, Ccdc138, Cacybp, Trim25, Sox21, Fech, Cnot4, C8ORF48,
Gosr2, Lgalsl, Mlycd, Ssx2ip, Nadk2, Mob3b, Mob1b, Ankrd28, Usp2, Slc44a2, Atp11b, Rspo2, ZNF25, Pla2g12a, Yipf6, CXORF40A, Gpr155, Opn5, Nt5dc3, Gclm, Dctd, Gyg1, Lclat1, Crem, Mlf1,
Klf1, Ncan, Kpna3, Zyx, Pbx3, Nhsl1, Rab9b, Gpr12, Mre11a, Ppp2r5a, Pdlim3, Stam, Bhlhb9, Rundc1, Bex4, Mtmr4, Prkcb, Fundc1, Dhx29, Rad50, Klhl7, Serf2, Tesmin, Tmem232, Zic4,
Ids, Ptgr3, Stx17, Ciao1, Celf2, Afdn, Nt5c2, Tmem39a, Acp3, Dpyd, Dbndd1, Srp9, Tial1, Qser1, Zfhx4, Nanp, Fam135a, Samtor, Bloc1s2, Jade2, Usp27x, Map3k2, Lipg, Ndrg4, Sphk2,
Gask1b, Arpc5, Abtb3, Prpf4b, Rpe, C17ORF97, Uqcrb, Creb5, Grb10, Pim2, Pgm2l1, Dr1, Hmga2, Ubxn7, Lamtor3, Khnyn, Mpc2, Mpp2, Calu, Pds5a, Jade3, Ttc4, Caln1, Acsl4, Ascl1,
Tlk1, Derl1, DCANP1, Plekha3, Mef2a, Snx31, Tgif2, Wasl, Gatm, Grin3a, Ttc39c, Katnal1, Ireb2, Smad2, Wdr72, Pcdh19, Nab1, Usp53, Pcsk5, Acvr2b, Scara3, Bcl2l15, C18ORF25, Samd13, Kctd11,
Mllt11, Ccdc102a, Cand1, Srl, Samd4b, Irs1, HLA-DOA, Thrsp, Adamts6, Nrip1, Tnks2, Mdm4, Nit1, Nsl1, Coro7, Itga2, Dsg3, Myo5a, Gls, Rims2, Tmem181a, Prg4, Epha5, Ubr3, Cul4a,
Klhl5, Lrp6, Igf2, Fer1l6, Acvr1c, Gabpa, Rnf6, EIF2S3, Wnt5a, Ube3a, Wnt2, Tmod2, Nsg2, Ppcs, Alx4, Tfec, Msl1, Rnft1, Pde3b, Cd274, Setd7, Reps2, Acbd3, Fras1, Trim2,
Gucy1a1, Tram2, Map2, Slc14a1, Slc1a1, Raph1, Nabp1, Cenpm, Aqp6, Hormad1, Sgcb, Rab10, Dnai4, Rwdd4a, Crcp, Pdyn, Itch, Megf11, Sdhaf2, Mstn, Hs6st2, Clec12b, Xkr4, Fem1c, Ptbp3,
HTN1, Foxn4, Flt1, Fndc3b, C3ORF38, Anxa4, Mboat2, Cadm2, Nav1, Pah, Socs4, Aasdhppt, Itpripl2, Tead1, Mfap5, Ndufaf6, Mtr, Ptpro, Ascc3, Cldn16, Adgrg6, Sh3bgrl2, C2ORF42, Txndc5, Dcun1d3,
Chl1, Tbc1d1, Gart, P2ry14, Pcdh15, Dtl, Lamp2, Ttll5, Lox, Slc25a30, Ubfd1, C21ORF91, Med21, Actr2, Ak2, Glt8d2, C6ORF201, Asb1, Usp32, Rnf7, Ptgfr, Grk5, Ndst1, Nrbf2, Ccdc141,
Arl6ip1, Sh3glb1, Gnpda1, Rnf41, Tollip, Lpcat2, Hs3st3a1, Pex14, Etv1, Ccdc71l, Zc3h6, KLLN, Tgfa, Pwwp3b, Ldlrad4, Cxadr, B3gnt5, Yod1, Phf14, Prps2, Rbm20, Nbeal1, Dcun1d5, Ipcef1, Yy1,
Glg1, Gal3st4, Fam133b, Gcm1, Inka2, Spon1, Fan1, Amer1, Swap70, Chml, Zyg11b, Sos1, Nr4a1, Cilk1, Tmem50b, Cbx5, Timm44, Yaf2, Dnaja2, Oaz3, Bmf, LINC01465, Calhm1, Ppm1a, Dcaf6,
Nuak1, Coxfa4, Klhl6, Tfap2c, Riox2, Trim9, Zdhhc21, Mylk4, C2ORF72, Kif3c, Lzic, Cdc73, Plekha5, Ect2, Igf1, Tll2, Senp5, Bicra, Zgrf1, Tada1, Sin3a, Robo2, Kank4, Spata6, C10ORF88,
Nox3, Dnajc28, Tppp, Nsd3, Sec14l4, Cnrip1, Slc26a4, Chd2, Mier1, Hltf, Zc3h12c, Aqr, Meioc, Arrdc4, Gnb5, Nipal3, ZNF558, Gcsam, Icos, Galnt13, Suco, Cacna1e, Papolg, Sema3a, Phip,
Arl13b, Ssbp2, Wbp2nl, Trak2, Fxr1, Mcm10, Zfp422, Bhmt, Ube2d2a, Kcna7, Wnt10b, Klhl28, Tgif1, Snx27, Dusp4, CCL4L2, Scd1, Acaca, Grin2a, Ccne2, Ywhaz, Sdhb, Vopp1, Slc15a2, Mctp2,
Xdh, Sord, Slc35a5, Cd4, Itpkc, Ankrd34b, Brpf3, Cplx2, Ilf3, Megf6, Pcgf3, Ankrd22, Lifr, Nxt2, Zbtb2, Ap3m1, Trim13, Simc1, Ccdc14, Ankrd12, Edem1, Slc38a9, Ptprq, Arhgap5, Dkk2, Srsf7,
Dkk1, Ophn1, Leprot, Lmo4, Ahcyl2, Ccnj, Msx2, Rnf187, Sec24a, Reep3, Cdhr3, Cct6a, Rab27b, Etv6, Mbnl1, Gpr85, Pacs1, Ppp1r15b, Ece1, Mier3, Tafa3, Xpo1, CCL4L1, Sde2, Slc26a2,
Btbd1, Prr14l, CHST6, Ndrg3, Dlg2, C17ORF75, Col4a4, Commd2, Impact, Usp12, Snx4, Rfxap, Ms4a7, Fam13c, Ypel1, Bcar3, Crlf3, Gdap2, Ccdc198, Tnni1, Man1a2, Ugp2, Hnrnpa2b1, Heg1, Ube2k,
Ormdl2, IFNA21, St8sia5, Secisbp2, Map6d1, Mtap, Senp7, Rpusd3, Fbxo38, Tlcd4, Rab40c, Spata6l, Fam13a, C5ORF30, Ip6k1, Cd40, Efna5, Lmod3, SLFN12, Rps6kb1, Insig2, Eef2k, Vwa3a, Ccl4, Ldhd, Dld,
Mmaa, Kif1a, Foxn2, Nceh1, Mlec, EYS, Peg10, C9ORF85, Adam18, Lepr, Grm5, Dyrk2, Sgms2, Gspt1, Emg1, Ppm1k, Phf6, Nfix, Kalrn, C5ORF24, Mbnl2, Xpo4, Ereg, Adamts2, Atad2,
Lrrfip2, Cptp, Sh3tc2, Gfra1, Celf1, Stk17b, Sgpp1, Nt5dc1, Bbx
